Set: abnormal palate development
Species: Mus musculus (genes given as human orthologs)
Database: Harmonizome dataset MPO Gene-Phenotype Associations
Description: abnormal formation of the roof of the mouth in vertebrates formed anteriorly by a bony projection of the upper jaw (hard palate) and posteriorly by the fold of connective tissue (soft palate) (Mammalian Phenotype Ontology, MP_0009653)
Link: http://www.informatics.jax.org/searches/Phat.cgi?id=MP:0009653
Set type: phenotype
Association: gene-phenotype associations from phenotyping studies of knockout mice
Measurement: association by various assays depending on phenotype

Genes (89):
- GSK3B (glycogen synthase kinase 3 beta)
- TP63 (tumor protein p63)
- CDKN1C (cyclin dependent kinase inhibitor 1C)
- PAK1IP1 (PAK1 interacting protein 1)
- FOXE1 (forkhead box E1)
- CASK (calcium/calmodulin dependent serine protein kinase)
- NCOA6 (nuclear receptor coactivator 6)
- FGF10 (fibroblast growth factor 10)
- CHUK (component of inhibitor of nuclear factor kappa B kinase complex)
- MNT (MAX network transcriptional repressor)
- TBX10 (T-box transcription factor 10)
- SFN (stratifin)
- TSHZ1 (teashirt zinc finger homeobox 1)
- GAD1 (glutamate decarboxylase 1)
- CRK (CRK proto-oncogene, adaptor protein)
- TGFB3 (transforming growth factor beta 3)
- KDF1 (keratinocyte differentiation factor 1)
- CDON (cell adhesion associated, oncogene regulated)
- FOXF2 (forkhead box F2)
- PDGFRA (platelet derived growth factor receptor alpha)
- IRF6 (interferon regulatory factor 6)
- PITX1 (paired like homeodomain 1)
- PDGFC (platelet derived growth factor C)
- TGFB2 (transforming growth factor beta 2)
- HAND2 (heart and neural crest derivatives expressed 2)
- TBX3 (T-box transcription factor 3)
- ITGB8 (integrin subunit beta 8)
- LHX8 (LIM homeobox 8)
- LUZP1 (leucine zipper protein 1)
- PAX9 (paired box 9)
- DHRS3 (dehydrogenase/reductase 3)
- EFNB1 (ephrin B1)
- DLX2 (distal-less homeobox 2)
- CHD7 (chromodomain helicase DNA binding protein 7)
- OSR2 (odd-skipped related transciption factor 2)
- PHC1 (polyhomeotic homolog 1)
- FGFR2 (fibroblast growth factor receptor 2)
- PDS5A (PDS5 cohesin associated factor A)
- ZEB1 (zinc finger E-box binding homeobox 1)
- WDR19 (WD repeat domain 19)
- SNAI2 (snail family transcriptional repressor 2)
- DLG1 (discs large MAGUK scaffold protein 1)
- CHRD (chordin)
- TMEM107 (transmembrane protein 107)
- SOX5 (SRY-box transcription factor 5)
- APAF1 (apoptotic peptidase activating factor 1)
- TCOF1 (treacle ribosome biogenesis factor 1)
- HHAT (hedgehog acyltransferase)
- PTCH1 (patched 1)
- FLNA (filamin A)
- GRB2 (growth factor receptor bound protein 2)
- KCNJ2 (potassium inwardly rectifying channel subfamily J member 2)
- GLI2 (GLI family zinc finger 2)
- SATB2 (SATB homeobox 2)
- EYA1 (EYA transcriptional coactivator and phosphatase 1)
- TBX2 (T-box transcription factor 2)
- BNC2 (basonuclin zinc finger protein 2)
- MSX1 (msh homeobox 1)
- AP2B1 (adaptor related protein complex 2 subunit beta 1)
- FRAS1 (Fraser extracellular matrix complex subunit 1)
- DHCR7 (7-dehydrocholesterol reductase)
- TBX1 (T-box transcription factor 1)
- SLC32A1 (solute carrier family 32 member 1)
- PDS5B (PDS5 cohesin associated factor B)
- RSPO2 (R-spondin 2)
- RUNX2 (RUNX family transcription factor 2)
- PKDCC (protein kinase domain containing, cytoplasmic)
- EDNRB (endothelin receptor type B)
- PRRX1 (paired related homeobox 1)
- INPP5E (inositol polyphosphate-5-phosphatase E)
- ITGAV (integrin subunit alpha V)
- MN1 (MN1 proto-oncogene, transcriptional regulator)
- SGPL1 (sphingosine-1-phosphate lyase 1)
- RFNG (RFNG O-fucosylpeptide 3-beta-N-acetylglucosaminyltransferase)
- SHOX2 (SHOX homeobox 2)
- PBX1 (PBX homeobox 1)
- JAG2 (jagged canonical Notch ligand 2)
- SCHIP1 (schwannomin interacting protein 1)
- FUZ (fuzzy planar cell polarity protein)
- COL2A1 (collagen type II alpha 1 chain)
- GAB1 (GRB2 associated binding protein 1)
- BMP7 (bone morphogenetic protein 7)
- FGF18 (fibroblast growth factor 18)
- FGFR1 (fibroblast growth factor receptor 1)
- ROR2 (ROR family WNT receptor 2)
- SOX11 (SRY-box transcription factor 11)
- SIM2 (SIM bHLH transcription factor 2)
- PRDM16 (PR/SET domain 16)
- CCN2 (cellular communication network factor 2)
